Organism: Saccharomyces cerevisiae
Source: YeastEnrichr library PPI Hubs BioGRID 2018
Set type: interaction partners of the named gene

Genes (74):
YPT31, NAB2, SED5, YIP5, SSB2, MAD2, ATG23, ALO1, GDI1, GYP1, DSS4, GEA2, RBD2, TLG2, ATG27, COG2, SEC13, ROG3, BET3, SEC24, RPN11, COG6, SEC23, UFE1, SRO9,
HSP82, RPN1, RTN1, SEC7, TOR1, MMS22, ATG11, LDB19, COG3, ROD1, SEC4, TRM13, SAM50, BFR1, VPS15, HRR25, KTR3, TRS85, YIP3, ATG1, UBC6, BET2, USO1, TRS20, SLF1,
PUF3, ATG8, RPL40A, OPTN, YIF1, VPS30, VPS33, ATG14, UBC, SPT20, MRS6, BOS1, PEP12, TRS130, TRS33, GEA1, GIS2, ARF1, VPS34, SEC22, ATG9, YIP4, HAC1, YIP1

Set: YPT1
